Organism: Mus musculus
Source: Enrichr library Allen Brain Atlas
Set type: genes expressed above or below the brain average in a brain structure
Resource: http://www.brain-map.org/

Up-regulated or higher (301):
Grp, Aadac, Abca6, Abcc8, Abo, Ackr5, Acot8, Ada, Adamtsl1, Adcy10, Adcy7, Agxt2, Aifm1, Airim, Ap1g2, Ap1m2, Ap2m1, Apoa1, Apoc4, Arhgap30, Arsi, Arsk, Aspn, Atm, Atp2c1,
Atp2c2, Awat2, Barx1, Bnc2, C10ORF71, C10ORF82, C15ORF40, C1ORF56, C1ql2, C2cd3, C3ORF67, C5ORF28, C5ORF46, C6ORF201, Calcr, Camsap1, Caprin2, Cavin4, Cbln3, Ccdc182, Ccn1, Cd300lg, Cdh4, Cdk1, Cdx4,
Cetn1, Chst14, Cldnd2, Clec10a, Clec14a, Clic6, Clptm1l, Clu, Clvs2, Cnot6, Col1a1, Colec12, Crybb2, Csrp1, Cst8, Gip, Ctps1, Ctrc, Cxcl12, CYP3A7, Dclre1c, Dctd, Ddx4, Diaph3, Dkk1,
Dlec1, Dmrt1, Dnaaf4, Dnai7, Dpy19l4, Dsg4, Dusp12, Edn1, Eif3l, Elf2, Eras, Fam89a, Fbln1, Fbn1, Fcgrt, Fer1l5, Fgd6, Fgf20, Fignl1, Fkbp10, Fzd1, Gbp6, Gbx2, Gdpd1, Gjb6,
Gk5, Gli2, Glyat, Gmds, Gnat1, Gpr119, Gpr141, Gpr151, Grpel2, Ngb, H2aj, Has2, Hdac10, Heph, Hephl1, Hes3, Hp, Hrh4, Hsf2bp, Htr6, Ifrd2, Igf2, Il12rb2, Il13ra2, Il18r1,
Il1f10, Il1rl1, Ildr1, Irak4, Irf6, Krt79, Las1l, Lbr, Nrl, Lipi, LOC100506944, Lox, Lpo, Lrrc19, Lrrc39, Lrrc8e, Ly6g5c, Lyg2, Map3k14, Mboat1, Mettl15, Mex3c, Mfng, Mgp, Minpp1,
Atr, Mmgt1, Mmp27, Mos, Mrgprf, Myl2, Myl9, Myom1, Napsa, Nedd1, Nell1, Neurod6, Nfkbil1, Nhlrc3, Nid1, Nid2, Ninj2, Nipal1, Noc4l, Notch3, Nr2e3, Nt5c2, Nup37, Nup42, Nxnl2,
Or4d5, Or4k2, Or4k5, Or51d1, Or51f2, Or52i2, Or5i1, Osmr, Otop3, Pabpc4l, Pard6a, Pax3, Pax5, Pbk, Pbld1, Pbx3, Pgm5, Phex, Phldb1, Pigh, Pign, Ppif, Ppp1r42, Ppp3r2, Prdm6,
Prmt7, Pros1, Pth2r, Rab39a, Rad9b, Rccd1, Reep3, Rgr, Rhbdl2, Rhoh, Ribc1, Ripk1, Rnase10, Rnase9, Rnaseh2b, Rundc3b, S1pr2, Sema3f, Sema5b, Serpina7, SERPINB4, Sftpd, Shd, Slain2, Slc10a6,
Slc13a3, SLC22A25, Slc24a1, Slc29a1, Slc30a1, Slc38a11, Slc43a1, Slc6a20b, Slitrk6, Smarca4, Smoc1, Sntg2, Snx4, Socs4, Spata4, Spats1, Srgap1, St3gal6, Stk33, Stoml3, Stx5a, Styk1, Susd5, Syap1, TAS2R10,
Tceal7, Tcf7l1, Tcf7l2, Teddm1a, Terf2ip, Tgfbr1, Th, Thoc1, Tifa, Tktl2, Tll1, Tlr3, Tmem171, Tmem212, Tmem45b, Tmprss11d, Tnnt1, Tpd52l1, Trim68, Trpm1, Tshb, Tspo2, Ttpa, Txk, Ubxn2a,
Ucp1, Ugt1a1, UGT1A4, Ugt2a2, Ugt3a1, Unc13c, Unc45b, Upk1a, Upp1, Vash2, Vtn, Vwce, Vwde, Vwf, Wdr38, Wnt3a, Ybey, Zbtb6, Zfp580, Zfp667, Zfp710, Zmat1, ZNF334, ZNF420, ZNF502,
Zpld1

Down-regulated or lower (300):
Abhd14a, Abhd2, Acbd4, Adamts6, Adgrg3, Prg3, Akr1b1, Aldh1a3, Aldh1b1, Alpk3, Ankrd13d, Ankrd52, Anks3, Armc1, Arpc2, Asb15, Atf5, Atf6, Atg12, Rad54l, Avpr1a, B3galt1, B3gat3, Barx2, Bicc1,
Bin3, Birc5, Boc, Brip1, Bsdc1, Bysl, C12ORF60, C15ORF26, C15ORF27, C22ORF23, C9ORF85, Calr3, Catsper3, Ccdc180, Ccdc97, Ccndbp1, Cd72, Cdc14a, Cdca7, Cdk5rap1, Cep120, Cep295nl, Cept1, Cetn3, Chmp2b,
Cln6, Cmpk1, Col6a6, Crybg2, Csn2, Cspp1, Ctdp1, Ctns, Cxcl16, Cyb5rl, Dand5, Dctn4, Ddx3y, Ddx55, Dennd2c, Dip2c, Dlgap5, Dnaja4, Dnttip2, Dram1, Drc10, Dusp4, Dusp9, Ebi3, Ebpl,
Ehmt1, Eid2b, Eif2s1, Elavl1, Elf3, Entpd5, Evi2b, Evx1, Exoc5, Exosc4, Fabp3, Fam170a, Fam53c, Fbxl13, Fcf1, Fhad1, Filip1, Fmnl3, Fosl1, Frem1, Fut4, Galc, Galr2, Gas2l1, Gc,
Ggcx, Gimap4, Gins1, Gnai3, Golga5, Greb1l, Grem1, Gsx1, Gtf3c2, Gucy1b1, Hdac4, Hectd3, Hivep3, Hoxa2, Hoxb1, Hoxc6, Hpf1, Hsd17b10, Idh1, Ift27, Igsf5, Ints3, Ipo13, Ipo5, Itfg2,
Jund, Kctd20, Kdm5d, Kdm6a, Khsrp, Klkb1, Kpna7, Krt17, Krt71, Krtcap2, Lemd3, Limd1, Lin7c, Lin9, Lipc, Liph, Lmf1, Lrrc46, Lrrc8d, Lsm10, Ly6g6c, Lypd3, Marco, Mbd2, Mdfi,
Med10, Mettl9, Mfrp, Mfsd12, Mgam, Mier2, Mindy1, Mgat2, Morn1, Mospd2, Mrpl37, Mrpl50, Mrps23, Msh4, Msl2, Msl3, Mxd3, Nanos2, Ndufa7, Notch4, Obscn, Or4n5, P2rx2, Pabir2, Pak1ip1,
Pak4, Papss1, Parp4, Pdcd6, Pex11b, Pigf, Phox2a, Pigk, Plaat5, Pmepa1, Polr2a, Rbp7, Ppp1r2, Prdm10, Prpf18, Prss42, Prss50, Psen2, Psmd8, Psme3ip1, Psmg3, Ptgs2, Qtgal, Rasa2, Rbbp9,
Rbm15, Rc3h1, Rfxank, Rhbdd1, Rhoc, Rida, Riox2, Ripk3, Rnf186, Rnf19b, Rnf38, Rpap3, Rpl30, Rpl35, Rps10, Rps13, Rps17, Rps6ka2, RSPH3, Sec16a, Selp, Sirt4, Rfc1, Slc24a4, Slc30a4,
Slc5a9, Slc7a5, Smad4, Smu1, Snrnp35, Sowahb, Specc1l, Spmap2, Spmap2l, Srbd1, Srd5a3, Srl, Ss18, Stag2, Stx11, Stx3, Syce1, T, Tada2b, Taf11, Taf6, Tars1, Tbx3, Tcof1, Tcp11l1,
Tekt4, Tesk1, Tex261, Thada, Thumpd2, Tigd4, Tln1, Tlr9, Tlx2, Tm7sf2, Tmed3, Tmem121, Tmem183a, Tmem186, Tmem209, Tmtc1, TNFRSF10A, Tor2a, Tpp2, Trp53i13, Txlng, Txndc12, Txndc15, Tysnd1, Tyw3,
Ube2q2, Ubxn6, Ucp2, Utp18, Utp25, Vdr, Veph1, Wbp1, Wdr74, Wnt16, Xcl1, Xirp2, Xkr5, Xpnpep1, Xrra1, Yes1, Zbed3, Zbtb24, Zfc3h1, Zfp579, Zfp628, Zfp879, ZNF208, ZNF408, Zw10

Gene set: intermediate stratum of p1Lim
